CD4+ T-cells
Homo sapiens, xCell

Signature 1 from BLUEPRINT (34):
- PPP2CA (protein phosphatase 2 catalytic subunit alpha)
- HMOX2 (heme oxygenase 2)
- TRAT1 (T cell receptor associated transmembrane adaptor 1)
- CD5 (CD5 molecule)
- BAD (BCL2 associated agonist of cell death)
- CD3G (CD3 gamma subunit of T-cell receptor complex)
- MGAT2 (alpha-1,6-mannosyl-glycoprotein 2-beta-N-acetylglucosaminyltransferase)
- LEPROTL1 (leptin receptor overlapping transcript like 1)
- POLR3E (RNA polymerase III subunit E)
- CCR7 (C-C motif chemokine receptor 7)
- NFE2L2 (NFE2 like bZIP transcription factor 2)
- HIPK1 (homeodomain interacting protein kinase 1)
- SLTM (SAFB like transcription modulator)
- USP36 (ubiquitin specific peptidase 36)
- TSPYL1 (TSPY like 1)
- DDX31 (DEAD-box helicase 31)
- SON (SON DNA and RNA binding protein)
- NUDCD3 (NudC domain containing 3)
- ICOS (inducible T cell costimulator)
- CCR4 (C-C motif chemokine receptor 4)
- TRAF1 (TNF receptor associated factor 1)
- FOXP3 (forkhead box P3)
- CD2 (CD2 molecule)
- ATXN7L1 (ataxin 7 like 1)
- FNBP4 (formin binding protein 4)
- RIC3 (RIC3 acetylcholine receptor chaperone)
- PLCL1 (phospholipase C like 1 (inactive))
- SIRPG (signal regulatory protein gamma)
- CD40LG (CD40 ligand)
- SUPV3L1 (Suv3 like RNA helicase)
- GOLGA4 (golgin A4)
- CD28 (CD28 molecule)
- CTLA4 (cytotoxic T-lymphocyte associated protein 4)
- FBXO21 (F-box protein 21)

Signature 2 from BLUEPRINT (67):
ARID5B ATXN7L1 BAD CCR4 CCR7 CCR9 CD2 CD28 CD3E CD3G CD40LG CD5 CD6 CTLA4 DDX31 DLEC1 DNAH6 DNAJB1 FBXO21 FNBP4 FOXP3 GOLGA4 HAUS3 HERC1 HIPK1
HMOX2 HNRNPU ICOS IL21R LEPROTL1 LSM14A MBNL1 MGAT2 MRTFA NFE2L2 NUDCD3 OFD1 PHF3 PLCL1 POLR3E PPP2CA RBM19 RBM25 RIC3 RIOX1 RSRC2 SFPQ SIRPG SLTM SNX19
SON SUPV3L1 THAP1 TOE1 TOR1AIP1 TPP2 TRAF1 TRAT1 TSPYL1 TUBGCP5 TUT4 UBP1 USP36 USP47 WBP11 ZAP70 ZXDC

Signature 3 from BLUEPRINT (29):
SUPV3L1, GOLGA4, TRAT1, SIRPG, LEPROTL1, TSPYL1, ICOS, CCR4, CD3G, FOXP3, SLTM, CD2, CD28, PLCL1, NUDCD3, HAUS3, MGAT2, HMOX2, NFE2L2, CD5, DDX31, USP36, BAD, CTLA4, WBP11,
CD40LG, HIPK1, PPP2CA, POLR3E

Signature 1 from FANTOM (26):
ANKRD55, APBB1, CCR7, CD28, CD40LG, CD5, CD6, CHMP7, CTLA4, CUBN, FNBP4, ICOS, ITK, KLHL3, MSL3, NOL9, OBSCN, PLCG1, PLCL1, PLXDC1, PSD, RAPGEF6, SNPH, SPEG, SSTR3,
TTN

Signature 2 from FANTOM (13):
- APBB1 (amyloid beta precursor protein binding family B member 1)
- CD28 (CD28 molecule)
- CHMP7 (charged multivesicular body protein 7)
- CTLA4 (cytotoxic T-lymphocyte associated protein 4)
- ICOS (inducible T cell costimulator)
- ITK (IL2 inducible T cell kinase)
- NOL9 (nucleolar protein 9)
- PHF3 (PHD finger protein 3)
- PLCL1 (phospholipase C like 1 (inactive))
- PPWD1 (peptidylprolyl isomerase domain and WD repeat containing 1)
- RAPGEF6 (Rap guanine nucleotide exchange factor 6)
- SNPH (syntaphilin)
- TRAT1 (T cell receptor associated transmembrane adaptor 1)

Signature 3 from FANTOM (77):
TRMT2B, SIRPG, LEPROTL1, PABPC3, CA5B, OBSCN, CCR7, USP33, CD2, MTO1, CDC14A, IPCEF1, SACM1L, DIDO1, TNFSF8, CD4, MSL3, CCR9, NFATC2IP, DDX5, CD28, PRMT2, ALG13, TRAT1, HMGN4,
PLXDC1, LAX1, CCR8, TMEM123, ITIH4, RAPGEF6, PPM1B, CUBN, RBL2, GIMAP4, ZNF611, EZH1, PRPF38B, ZBTB11, CRLF3, CCNT2, POU6F1, LY9, UBQLN2, ANKRD55, RXRG, AAK1, KRIT1, ITK, ARHGAP15,
FBXO11, UBASH3A, SIT1, ZFC3H1, DSC1, MORC2, ATXN7, TRAF3IP3, UBA3, CCR2, GIMAP6, SGSM2, GPR183, ZC3HAV1, PNMA3, TPT1, NR2C1, CBLL1, NCK2, CHMP7, ASXL2, TUG1, GP5, TRIM46, FUBP1,
FCN1, THUMPD1

Signature 1 from HPCA (37):
- SON (SON DNA and RNA binding protein)
- FBXO21 (F-box protein 21)
- TRAT1 (T cell receptor associated transmembrane adaptor 1)
- LEPROTL1 (leptin receptor overlapping transcript like 1)
- CD3D (CD3 delta subunit of T-cell receptor complex)
- PPP2CA (protein phosphatase 2 catalytic subunit alpha)
- NUDCD3 (NudC domain containing 3)
- SUPV3L1 (Suv3 like RNA helicase)
- ABCD2 (ATP binding cassette subfamily D member 2)
- USP36 (ubiquitin specific peptidase 36)
- BAD (BCL2 associated agonist of cell death)
- CD3E (CD3 epsilon subunit of T-cell receptor complex)
- CD3G (CD3 gamma subunit of T-cell receptor complex)
- SIRPG (signal regulatory protein gamma)
- CTLA4 (cytotoxic T-lymphocyte associated protein 4)
- NFE2L2 (NFE2 like bZIP transcription factor 2)
- CCR4 (C-C motif chemokine receptor 4)
- GPR171 (G protein-coupled receptor 171)
- CD7 (CD7 molecule)
- TNFRSF4 (TNF receptor superfamily member 4)
- CD27 (CD27 molecule)
- CD40LG (CD40 ligand)
- HIPK1 (homeodomain interacting protein kinase 1)
- POLR3E (RNA polymerase III subunit E)
- ZNF335 (zinc finger protein 335)
- FOXP3 (forkhead box P3)
- TOMM20 (translocase of outer mitochondrial membrane 20)
- ARHGEF1 (Rho guanine nucleotide exchange factor 1)
- RIC3 (RIC3 acetylcholine receptor chaperone)
- ICOS (inducible T cell costimulator)
- HMOX2 (heme oxygenase 2)
- PLCL1 (phospholipase C like 1 (inactive))
- GOLGA4 (golgin A4)
- CD28 (CD28 molecule)
- CD2 (CD2 molecule)
- CD5 (CD5 molecule)
- CD96 (CD96 molecule)

Signature 2 from HPCA (30):
- ARHGAP15 (Rho GTPase activating protein 15)
- ARHGEF1 (Rho guanine nucleotide exchange factor 1)
- BAD (BCL2 associated agonist of cell death)
- CCR4 (C-C motif chemokine receptor 4)
- CD2 (CD2 molecule)
- CD27 (CD27 molecule)
- CD28 (CD28 molecule)
- CD3D (CD3 delta subunit of T-cell receptor complex)
- CD3E (CD3 epsilon subunit of T-cell receptor complex)
- CD3G (CD3 gamma subunit of T-cell receptor complex)
- CD40LG (CD40 ligand)
- CD5 (CD5 molecule)
- CD6 (CD6 molecule)
- CD7 (CD7 molecule)
- CD96 (CD96 molecule)
- CTLA4 (cytotoxic T-lymphocyte associated protein 4)
- FOXP3 (forkhead box P3)
- GPR171 (G protein-coupled receptor 171)
- HAUS3 (HAUS augmin like complex subunit 3)
- HIPK1 (homeodomain interacting protein kinase 1)
- HMOX2 (heme oxygenase 2)
- ICOS (inducible T cell costimulator)
- LEPROTL1 (leptin receptor overlapping transcript like 1)
- NUDCD3 (NudC domain containing 3)
- PLCL1 (phospholipase C like 1 (inactive))
- PPP2CA (protein phosphatase 2 catalytic subunit alpha)
- SIRPG (signal regulatory protein gamma)
- SON (SON DNA and RNA binding protein)
- SUPV3L1 (Suv3 like RNA helicase)
- TSPYL1 (TSPY like 1)

Signature 3 from HPCA (35):
- HIPK1 (homeodomain interacting protein kinase 1)
- TRAT1 (T cell receptor associated transmembrane adaptor 1)
- CD28 (CD28 molecule)
- BAD (BCL2 associated agonist of cell death)
- PPP2CA (protein phosphatase 2 catalytic subunit alpha)
- MGAT2 (alpha-1,6-mannosyl-glycoprotein 2-beta-N-acetylglucosaminyltransferase)
- CD3G (CD3 gamma subunit of T-cell receptor complex)
- PLCL1 (phospholipase C like 1 (inactive))
- SIRPG (signal regulatory protein gamma)
- CD40LG (CD40 ligand)
- FOXP3 (forkhead box P3)
- NUDCD3 (NudC domain containing 3)
- HAUS3 (HAUS augmin like complex subunit 3)
- ZNHIT6 (zinc finger HIT-type containing 6)
- HMOX2 (heme oxygenase 2)
- SUPV3L1 (Suv3 like RNA helicase)
- ICOS (inducible T cell costimulator)
- SON (SON DNA and RNA binding protein)
- TNFRSF4 (TNF receptor superfamily member 4)
- LEPROTL1 (leptin receptor overlapping transcript like 1)
- CD27 (CD27 molecule)
- CD7 (CD7 molecule)
- CTLA4 (cytotoxic T-lymphocyte associated protein 4)
- CD2 (CD2 molecule)
- RIC3 (RIC3 acetylcholine receptor chaperone)
- CCR4 (C-C motif chemokine receptor 4)
- CD96 (CD96 molecule)
- GPR171 (G protein-coupled receptor 171)
- CD3E (CD3 epsilon subunit of T-cell receptor complex)
- TRAF1 (TNF receptor associated factor 1)
- CD3D (CD3 delta subunit of T-cell receptor complex)
- ABCD2 (ATP binding cassette subfamily D member 2)
- CD5 (CD5 molecule)
- ARHGEF1 (Rho guanine nucleotide exchange factor 1)
- GOLGA4 (golgin A4)
